Organism: Danio rerio
Source: Gene Ontology annotations
Aspect: biological process
Evidence codes: IBA biological aspect of ancestor; IDA direct assay; IEA electronic annotation

Genes annotated directly (2):
- axin1 (axin 1): acts upstream of or within, IDA PMID:17681137
- pigp (phosphatidylinositol glycan anchor biosynthesis, class P): acts upstream of or within, IDA PMID:19465602

Genes annotated directly: involved in, IBA (4):
- mdfic (MyoD family inhibitor domain containing)
- igf1rb (insulin like growth factor 1b receptor)
- dusp19a (dual specificity phosphatase 19a)
- zgc:113363 (zgc:113363)

Genes annotated directly: involved in, IEA (4):
- traf2b (Tnf receptor-associated factor 2b)
- mapk8ip1b (mitogen-activated protein kinase 8 interacting protein 1b)
- mapk8ip1a (mitogen-activated protein kinase 8 interacting protein 1a)
- mapk8ip2 (mitogen-activated protein kinase 8 interacting protein 2)

Further genes annotated to more specific terms (17):
dusp10, sh3rf2, ankrd6b, gadd45aa, si:dkey-175m17.7, aida, tnfrsf19, taok1b, ern2, wnt7ab, dact1, taok2b, sh3rf1, klhl43, edar, klhl31, wnt7ba

GO term: regulation of JNK cascade
Any process that modulates the frequency, rate or extent of signal transduction mediated by the JNK cascade.
Identifier: GO:0046328
Parent terms: is a regulation of MAPK cascade
Regulates: regulates JNK cascade
Child terms with annotated genes: negative regulation of JNK cascade (6); positive regulation of JNK cascade (12)
